Organism: Xenopus tropicalis
Source: Gene Ontology annotations
Aspect: molecular function
Evidence codes: IBA biological aspect of ancestor; IEA electronic annotation; ISS sequence or structural similarity

Genes annotated directly (3):
- pnkd (PNKD, MBL domain containing): enables, IEA
- haghl: enables, IEA; IBA
- hagh: enables, IEA; ISS; IBA

GO term: hydroxyacylglutathione hydrolase activity
Catalysis of the reaction: an S-(2-hydroxyacyl)glutathione + H2O = a 2-hydroxy carboxylate + glutathione + H+.
Identifier: GO:0004416
Parent terms: is a thiolester hydrolase activity
